GO term: glycerol metabolic process
Species: Schizosaccharomyces pombe
Database: Gene Ontology annotations
Description: The chemical reactions and pathways involving glycerol, 1,2,3-propanetriol, a sweet, hygroscopic, viscous liquid, widely distributed in nature as a constituent of many lipids.
Identifier: GO:0006071
Synonyms: glycerol metabolism
Parent terms: is a carbohydrate metabolic process; is a polyol metabolic process
Child terms with annotated genes: glycerol biosynthetic process (2); glycerol catabolic process (4)
Aspect: biological process
Evidence codes: IEA electronic annotation; IMP mutant phenotype

Genes annotated directly (2):
- dak1 (dihydroxyacetone kinase Dak1): involved in, IMP PMID:20396879; IEA
- dak2 (dihydroxyacetone kinase Dak2): involved in, IMP PMID:20396879; IEA

Further genes annotated to more specific terms (4):
- gld1 (glycerol dehydrogenase Gld1)
- gpd1 (glycerol-3-phosphate dehydrogenase Gpd1)
- gpd2 (glycerol-3-phosphate dehydrogenase Gpd2)
- gut2 (glycerol-3-phosphate dehydrogenase Gut2)
